GO term: farnesoic acid O-methyltransferase activity
Species: Arabidopsis thaliana
Database: Gene Ontology annotations
Description: Catalysis of the reaction: (2E,6E)-farnesoate + S-adenosyl-L-methionine = methyl (2E,6E)-farnesoate + S-adenosyl-L-homocysteine. Also converts juvenile hormone III carboxylate into juvenile hormone-III.
Identifier: GO:0019010
Synonyms: juvenile hormone acid methyltransferase activity; juvenile hormone-III synthase activity; S-adenosyl-methionine:farnesoic acid O-methyltransferase activity
Parent terms: is a O-methyltransferase activity; is a S-adenosylmethionine-dependent methyltransferase activity
Aspect: molecular function
Evidence codes: IDA direct assay; IEA electronic annotation

Genes annotated directly (1):
- FAMT (farnesoic acid carboxyl-O-methyltransferase): enables, IDA PMID:16165084; IEA
